ligand-gated ion channel activity (GO:0015276)
Caenorhabditis elegans, WormEnrichr library GO Molecular Function AutoRIF Predicted zscore

Set type: genes predicted for the term from their co-expression with genes already linked to it

Genes (200):
T13H5.1, ptp-1, kcc-2, ncr-1, ptp-3, C14A4.12, cka-2, nlp-14, nlg-1, glc-3, soc-2, dyc-1, rhgf-1, ilcr-1, unc-79, mfsd-6, shk-1, unc-2, rig-3, pdfr-1, trk-1, unc-82, frm-3, gfrl-1, unc-18,
unc-103, unc-1, Y73F8A.5, abts-3, cdk-14, mrp-1, F21D12.3, unc-43, sipa-1, slo-2, dpf-1, dgk-1, C50D2.2, F10E7.9, unc-73, lgc-39, nrx-1, lev-10, ZK265.7, jnk-1, fmil-1, pde-6, unc-49, cpna-5, mca-2,
ncx-4, ncx-2, F54E4.3, rskn-2, nep-26, atgp-1, ceh-18, bar-1, Y9C2UA.1, olrn-1, aat-5, dmsr-8, exp-2, cest-26, srlf-32, sol-1, unc-9, unc-7, unc-64, slo-1, F46G10.2, unc-104, Y34B4A.4, hda-4, pitp-1,
rbf-1, egl-19, dyn-1, ZC581.9, nep-21, ptl-1, nep-11, ace-2, nssp-70, camt-1, gbb-2, F28E10.1, syd-1, snt-4, ccb-1, lgc-50, exc-7, DH11.5, klp-4, mec-1, rrc-1, lin-2, lim-9, zfh-2, rpy-1,
lin-18, nhr-45, T28D6.4, unc-10, acy-3, tag-180, C34F6.10, tom-1, unc-53, mpz-1, egl-10, mef-2, pef-1, H10E21.5, kin-2, jph-1, lec-3, unc-41, dop-5, bug-1, mdl-1, kin-1, feh-1, qui-1, lin-14,
unc-80, gpa-7, arcp-1, aex-3, che-12, kcnl-1, K02A6.3, cdka-1, F35B12.10, ncs-2, tmem-24, sem-4, mig-39, sbt-1, tpa-1, pde-1, shl-1, pghm-1, nhr-1, ZC190.4, mgl-2, exc-5, H11E01.3, seb-3, ida-1,
dlk-1, gpcp-1, syg-1, aexr-3, spv-1, kin-29, cca-1, T12A7.2, T23F2.2, F54G2.1, unc-77, npr-2, unc-36, hif-1, clip-1, tmc-1, inx-1, tax-6, saeg-1, T01E8.1, madd-4, dmsr-1, egl-2, unc-14, plc-1,
C26D10.6, acy-1, dop-2, ckr-2, marc-5, atln-2, K05F1.6, daf-5, bam-2, sad-1, kvs-5, twk-17, dep-1, unc-13, rgs-6, egl-8, pde-4, dgk-5, unc-58, B0198.3, nep-2, egl-15, F32B5.7, F42C5.9, cest-19
